Gene set: Low Set Ears
Species: Homo sapiens
Database: Harmonizome dataset DisGeNET Gene-Disease Associations
Link: https://www.disgenet.org/browser/0/1/0/C0239234
Set type: disease
Association: gene-disease associations curated from genetic association studies
Measurement: genetic association by data aggregation from genome-wide association and other genetic association studies

Genes (487):
SOX4, FLNB, CBL, ORC4, SAMHD1, ALDH18A1, WNT3, CDK13, TMEM165, VAC14, ASXL1, DHPS, PGAP3, BCL11A, RNASEH2A, FAT4, RPL35A, COL11A2, MED13L, CAMK2G, KCTD1, TALDO1, GATAD2B, GJB2, DDX3X,
CDC42, CTNNB1, ALX4, BUB1B, SMC1A, MEF2C, EED, STAG2, HDAC6, PCNT, TPM3, MASP1, PIEZO2, SEPTIN9, YWHAE, TMCO1, HS6ST2, POLR3A, FGFR1, COG5, STAC3, MCM5, WASHC5, VARS1, PPP2R1A,
NOTCH3, RXYLT1, ACOX1, EFEMP2, MAB21L1, PRDX1, PLCB4, RAF1, MRPS14, NOTCH2, CDC45, PSAT1, KMT2A, LARP7, IGF2, ADSL, FBN1, COG7, ZC4H2, SLC39A8, COLEC11, TBC1D24, GPC6, AHI1, SLC18A3,
MYO9A, CDT1, SLC6A9, HERC1, KIAA0586, RET, XYLT2, GP1BB, LRRC8A, EDN3, PYCR2, PLAA, LIFR, FAM20C, PSMD12, DPH1, ERCC5, VAMP1, SLC26A2, ESCO2, TAPT1, NFIX, C12orf57, OFD1, SETBP1,
POGZ, SOX9, ERCC4, GLUL, ACTB, DHODH, FBXO11, CHRND, BRF1, TFAP2B, CPT2, KATNIP, KIF22, ATP6V0A2, GJA1, CAMTA1, UNC80, TMEM107, TCTN3, SLC25A1, B3GALNT2, MEGF8, CRLF1, RIT1, KRAS,
VIPAS39, CHRNA1, EXOSC2, SETD5, BMPER, UFD1, LRP2, FRAS1, QRICH1, B9D1, CEP104, ADGRG6, DPF2, ITCH, PHIP, CEP57, TMEM94, PAX1, ARL13B, ALX3, MYO18B, POMGNT2, EYA1, DVL3, CHD3,
MT-ATP6, OTUD6B, IRX5, PTH1R, AGRN, NUP88, PUM1, EP300, SRD5A3, QARS1, RAC1, PMM2, ACP5, DHCR7, POMGNT1, GPC4, GMNN, GTPBP2, PLOD3, KCNK4, FOXP1, HIRA, MAPK8IP3, LMBRD1, IFIH1,
SMAD4, DOCK6, CRPPA, ARL3, CCNK, IGBP1, FRMD4A, TCTN2, PLVAP, FZD2, PAFAH1B1, CNTNAP1, DHX30, PUS7, CTSD, WDR73, EDNRA, NFIA, TWIST1, MAPRE2, SMS, CREBBP, COMT, TBX2, RAB23,
WNT4, TCTN1, INTU, RPS6KA3, AP3B1, RPS23, SOX11, ARX, BLTP1, KYNU, SLC5A7, CEP120, EPG5, PBX1, SATB2, MCTP2, PEX12, KCNJ2, RREB1, DVL1, PTCH1, EFTUD2, B3GNT1, MEIS2, MARS2,
ADAR, SNRPB, GNE, FANCB, UPF3B, PORCN, MBTPS2, ARVCF, GK, ARID1A, CHAMP1, PHACTR1, PEX3, PCLO, B3GAT3, WDR35, PTPN11, EHMT1, EVC, POMT2, SLC12A6, NRAS, PACS1, ATP6V1E1, PIBF1,
CTU2, RARB, CDH11, CNOT1, PEX2, TREX1, ASCL1, CHSY1, RUSC2, SMOC1, ZMPSTE24, SMARCD2, FHL1, ATPAF2, MYSM1, TAB2, ORC1, RIPK4, PPP2R3C, COL2A1, AHDC1, RNASEH2C, TMEM216, CHD4, SHOC2,
GBA1, ATR, INSR, FGFR2, COL13A1, GATA4, PCGF2, HUWE1, CEP41, HELLS, SKIC3, RPGRIP1L, VPS33B, TUBB3, KIF15, TBX1, RNASEH2B, BRAF, TUBB, CHST3, ALG8, HSPG2, NEB, CLASP1, TPM2,
FLNA, H3-3A, MRPS16, JMJD1C, SNAP25, MBD5, KLHL40, EXOSC9, CDCA7, KIFBP, CDC6, RSPRY1, KIF7, PEX5, INPP5E, AUTS2, ACTA1, ATIC, SIM1, CPLANE1, FIG4, POMK, TRRAP, PIGT, CSPP1,
CCBE1, MYH3, BMP2, HNRNPK, SCN4A, TXNDC15, NAA10, BCOR, TRAF7, PEX26, EFL1, GLIS3, PRR12, LARGE1, TCF20, AKT1, ATP6V1A, COL4A1, MYCN, ARID1B, ARMC9, IFT81, OTX2, ADAMTS3, AP3D1,
C2CD3, KAT6A, EIF4A3, CD96, PIGN, CDK10, EBP, FKRP, HRAS, NIPBL, MAGEL2, ACER3, COLEC10, SEC24C, RB1, ASXL2, CCDC22, B3GLCT, SPART, ZBTB18, GDNF, PPM1D, B4GALT7, TBX15, CDKN1C,
DIS3L2, MAF, DYNC2LI1, KLHL41, BMPR1A, IFT52, HYLS1, DONSON, POR, POMT1, IGF1R, PEX10, ATRX, ORC6, LBR, CRMP1, NF1, MTOR, GLE1, DLX4, MED12, TAF1, IREB2, ATN1, LMOD3,
PTF1A, OCLN, RSPO2, ANKRD11, EEF1A2, TMEM231, MMACHC, NXN, ALG13, SH3PXD2B, USP9X, OSGEP, POLE, GNS, CILK1, SYT2, FKTN, SLC25A24, NALCN, TENM3, TGDS, PRPS1, ZBTB24, MRPS22, FGF20,
ALG9, TMEM237, TMEM70, SLC6A8, MECP2, DCPS, ITGA8, GREB1L, SMG9, CWC27, TFAP2A, SPECC1L, PHOX2B, GPKOW, TWIST2, KAT6B, CENPF, SOX5, KLHL7, CHRNG, WNT7A, GPT2, SF3B4, MVK, SON,
STRA6, CC2D2A, RBM10, CHD7, PPP1CB, DNMT3B, TBCE, GNAI3, UBE3B, LMNA, SCN1A, DHCR24, COL11A1, TMEM67, MRAS, DAG1, PLA2G6, ADNP, SKI, PAM16, ZDHHC9, LZTR1, NSD1, MKS1, NPR2,
CPAP, CSNK2A1, ANTXR1, CHAT, HSD17B4, MAN1B1, FGFR3, STAMBP, AMER1, EBF3, WNT5A, PTEN
